oculopharyngeal muscular dystrophy
Danio rerio, Alliance of Genome Resources disease annotations

An autosomal dominant hereditary disease that presents in late in life and is characterized by DYSPHAGIA and progressive ptosis of the eyelids. Mutations in the gene for POLY(A)-BINDING PROTEIN II have been associated with oculopharyngeal muscular dystrophy.

Identifier: DOID:11719
Synonyms: oculopharyngeal dystrophy; oculopharyngeal muscular dystrophies; OPMD; progressive muscular dystrophy, oculopharyngeal type
Parent terms: is a myopathy of extraocular muscle; is a muscular dystrophy
Evidence codes: IEA electronic annotation

Associated genes (2):
- pabpn1 (poly(A) binding protein, nuclear 1): implicated via orthology, IEA based on PABPN1 (Hsa), Pabp2 (Dme)
- pabpn1l (PABPN1 like, cytoplasmic): implicated via orthology, IEA based on Pabp2 (Dme)
